Organism: Homo sapiens
Source: miEAA, miRWalk GO mature

microRNAs (20):
hsa-miR-100-5p, hsa-miR-101-3p, hsa-miR-106b-5p, hsa-miR-124-3p, hsa-miR-186-5p, hsa-miR-18a-5p, hsa-miR-192-5p, hsa-miR-193b-3p, hsa-miR-215-5p, hsa-miR-22-3p, hsa-miR-25-3p, hsa-miR-27a-3p, hsa-miR-30c-5p, hsa-miR-324-3p, hsa-miR-335-5p, hsa-miR-340-5p, hsa-miR-34a-5p, hsa-miR-375-3p, hsa-miR-590-3p, hsa-miR-9-5p

microRNA set: GO0021895 cerebral cortex neuron differentiation
